# presynaptic endosome

Organism: Xenopus tropicalis
Source: Gene Ontology annotations
Aspect: cellular component
Evidence codes: IBA biological aspect of ancestor

An endosome present in the presynapse that fuses with endocytic vesicles arising in the presynaptic endocytic zone. This organelle is believed to be involved in regeneration of synaptic vesicles.

Genes annotated directly (1):
- ap3d1 (adaptor related protein complex 3 subunit delta 1): is active in, IBA

Further genes annotated to more specific terms (1):
vamp4

Identifier: GO:0098830
Parent terms: is a endosome; part of presynapse
Child terms with annotated genes: presynaptic endosome membrane (1)
